amide transport (GO:0042886)
Saccharomyces cerevisiae, YeastEnrichr library GO Biological Process 2018

Set type: genes annotated to a Gene Ontology biological process

Genes (10):
- THI7 (thiamine transporter THI7)
- VHT1 (Vht1p)
- NRT1 (nicotinamide riboside transporter)
- PTR2 (Ptr2p)
- DAL5 (allantoate permease)
- THI72 (thiamine transporter)
- DAL4 (allantoin permease)
- DUR3 (Dur3p)
- NPR2 (nitrogen permease regulating protein NPR2)
- FEN2 (Fen2p)
